GO term: vitamin K biosynthetic process
Species: Gallus gallus
Database: Gene Ontology annotations
Description: The chemical reactions and pathways resulting in the formation of any of the forms of vitamin K, quinone-derived vitamins which are involved in the synthesis of blood-clotting factors in mammals.
Identifier: GO:0042371
Synonyms: vitamin K anabolism; vitamin K biosynthesis; vitamin K formation; vitamin K synthesis
Parent terms: is a ketone biosynthetic process; is a fat-soluble vitamin biosynthetic process; is a vitamin K metabolic process
Aspect: biological process
Evidence codes: IBA biological aspect of ancestor; ISS sequence or structural similarity

Genes annotated directly (1):
- UBIAD1 (UbiA prenyltransferase domain containing 1): involved in, ISS; IBA
